Organism: Homo sapiens
Source: Harmonizome dataset CTD Gene-Chemical Interactions
Set type: chemical
Association: gene-chemical associations by manual literature curation
Measurement: association by literature curation

Genes (7):
KRT19, CASP3, CCND1, SULT2A1, ABCC3, ABCC4, UGT1A3

Gene list: 24-norursodeoxycholic acid
Link: http://ctdbase.org/detail.go?type=chem&acc=C081331
